Decreased Cholesterol Level MP:0003983
Mus musculus, Enrichr library MGI Mammalian Phenotype Level 4 2024

Set type: genes associated with a phenotype
Resource: http://www.informatics.jax.org/

Genes (18):
- Abcg5 (ATP binding cassette subfamily G member 5)
- Abcg8 (ATP binding cassette subfamily G member 8)
- Agrp (agouti related neuropeptide)
- Bpnt1 (3'(2'), 5'-bisphosphate nucleotidase 1)
- C1qtnf2 (C1q and tumor necrosis factor related protein 2)
- Cd44 (CD44 antigen)
- Dhcr7 (7-dehydrocholesterol reductase)
- Entpd5 (ectonucleoside triphosphate diphosphohydrolase 5)
- Fa2h (fatty acid 2-hydroxylase)
- Inpp5k (inositol polyphosphate 5-phosphatase K)
- Lcat (lecithin cholesterol acyltransferase)
- Leprot (leptin receptor overlapping transcript)
- Pctp (phosphatidylcholine transfer protein)
- Pex2 (peroxisomal biogenesis factor 2)
- Plp1 (proteolipid protein (myelin) 1)
- Mbp (myelin basic protein)
- Sc5d (sterol-C5-desaturase)
- Srebf2 (sterol regulatory element binding factor 2)
